# skeletal muscle endomysial fibrosis

Organism: Mus musculus
Source: Mouse Genome Informatics, Mammalian Phenotype annotations of single-gene genotypes

replacement of the layer of connective tissue that ensheaths a muscle fiber by fibrous tissue resulting in separation of individual fibers

Genes whose perturbation gives this phenotype (9):
- Col6a1 (collagen, type VI, alpha 1): Col6a1<tm1Sngi>/Col6a1<tm1Sngi> PMID:28043812
- Des (desmin): Des<tm1.1Ccrs>/Des<tm1.1Ccrs> PMID:25394388
- Dmd (dystrophin, muscular dystrophy): Dmd<mdx>/Dmd<mdx> PMID:8186696; Dmd<mdx>/Y PMID:17889902
- Dysf (dysferlin): Dysf<tm1Meho>/Dysf<tm1Meho> PMID:15254015; Dysf<prmd>/Dysf<prmd> PMID:15254015
- Gt(ROSA)26Sor (gene trap ROSA 26, Philippe Soriano): Gt(ROSA)26Sor<tm407(H1/tetO-RNAi:Large)Arte>/Gt(ROSA)26Sor<+> PMID:24132234
- Lama2 (laminin, alpha 2): Lama2<dy-7J>/Lama2<dy-7J> PMID:18430779
- Large1 (LARGE xylosyl- and glucuronyltransferase 1): Large1<enr-Tg(MbpReg)36Pop>/Large1<enr-Tg(MbpReg)36Pop> PMID:7506762
- Stim1 (stromal interaction molecule 1): Stim1<tm1.1Pg>/Stim1<+> PMID:31666234
- Vcp (valosin containing protein): Vcp<tm1Itl>/Vcp<tm1Itl> PMID:23029473

Identifier: MP:0009420
Parent terms: is a skeletal muscle fibrosis
